SIN3B (SIN3 transcription regulator family member B) (part 1 of 3)
Homo sapiens, GTRD 20.06

Method: at least one ChIP-seq meta-cluster of the factor in the promoter, -1000 to +100 bp from the transcription start site

Bound genes (7265):
ENSG00000236153 TMEM150A ATF6-DT LMNTD2 RPE UPF1 PSMF1 CNEP1R1 DDX1 ENSG00000196295 MAP2K1 SART1 PSMD14 P3H4 G3BP1 WDR38 EEF1AKMT3 CTDP1-DT ENSG00000267699 ENSG00000282870 MCM10 KCTD21-AS1 FHAD1 H2AC17 AP2A2
B2M CDK11B APPL2 SCN4B TTC36-AS1 AL133551.1 ENSG00000260018 UGDH-AS1 ZNF250 ERCC6L2-AS1 VMAC ZNF770 EOLA1-DT ENSG00000277460 E2F4 CARD8 SOX2-OT UBR4 ERMP1 CLCN3 GGH TUBGCP2 PRR14 MOB4 KIAA1549
KPNB1-DT UBA5 ENSG00000268643 PTOV1 CCDC92B AC010271.2 PPM1A SELENOK FBXW8 NUP62 GGA1 H2BC8 AL020997.2 ZNF441 LINC00667 MRPS28 SRPRA ENSG00000260498 FRG1-DT PTK6 CFAP221 ANKS3 ACSF3 MED13L WDR1
MIER1 CPSF6 KRR1 ENSG00000260233 COIL VMA22 CFAP53 ZNF587 GALNS RPS17 NR2C2 ACP2 ENSG00000259130 CENPH CCDC15 SMG5 PRPF6 TBC1D23 VPS16 LIG1 HEXA-AS1 MTERF2 ACBD4 NUP50-DT AL355075.4
PEX26 POFUT3 ZNF501 SEC23A-AS1 CUL5 IFT20 CREB3 ENSG00000271380 ALKBH5 HSPBAP1 BRI3 CFL2 RFT1 HYAL2 PPCDC ACAT2 FBXO24 AC008735.2 NDUFA7 OTUD5 ZNF354A SYNCRIP DHRS4-AS1 ATG5 RABGGTA
SAR1A AC106874.1 AUH PMS2P3 ABCA7 NAPRT ENSG00000258999 RIBC1 LINC03100 MPLKIP HROB SPECC1 SNHG1 HSPBP1 PIGO PAQR8 CCM2 RERG ENSG00000273571 ZBTB44-DT ACOX1 PIERCE1 TNRC6B ENSG00000260404 LOC105372705
YKT6 GNPDA1 CCN2 PRELID1 LAS1L FICD AIRIM PRIM1 AL109614.1 HECTD1 TMA16 GPS2 TRADD PEG10 TBC1D22B BNIP2 LSM14B NUDT15 NORAD ADPRHL1 G6PD GOSR2 TPRN PSMD6 MMADHC-DT
ENSG00000254854 HYPK PSMD14-DT NXF1 FARSA PC SLC39A6 ENSG00000257800 EIF5B H2BC15 SNORA50C AP1G2 BAHCC1 ENSG00000278144 FAM216A CLDND2 MRPS7 FOSL2 LINC02614 PDHA1 HMGB2 GPCPD1 DSN1 SLC35A3 TOP2B
SUMO2 POGK GLUD1 ZFP41 EDC3 SLC44A2 INF2 TPST1 SMARCA2 WIPF2 RECQL4 YLPM1 H3C7 MYCBP2 UBL7-DT MIR4525 BICRAL BZW1-AS1 SMARCAD1-DT CAPN10 SLC52A2 ENSG00000255234 QARS1 GON7 TSPAN4
ENSG00000279491 FAAP20 RPL19 PLEKHJ1 HEATR6 MAFA MTMR2 KNL1 RNF139 GAR1-DT WDR90 RNVU1-19 TNKS2-DT SLC25A36 AP001107.5 RNA5SP146 MAPK14 ETAA1 COMMD7 SLC38A2 LINC02226 PANX1 CC2D1B ENSG00000196605 MRFAP1L2
FAM120A ZNF589 DDI2 TBC1D20 PIGO-AS1 LCMT2 STARD3 QRICH1 AKAP1 RBX1 GTF3C2 SRRM3 BMF MRPL20 LEPROT GOLM2 ENSG00000273269 MIR320A ARMC1 ATP2B1 HLCS-AS1 PHOSPHO2 TGIF1 WDCP KNSTRN
SNHG11 DIP2B STRBP ZBBX MCM3 FXR1 ARFGAP2 RAVER2 ITGA3 PRPSAP1 GLRX2 KDM5A SPPL2A LONP1 NEU1 APC CHM ENSG00000205464 LOC101927993 GAS2L3 DNLZ IMP4 NIPA2 ILF3 APOB
RPUSD2 ZNF280D WRN OSBPL8 ZSCAN20 DNAAF8 ENSG00000163602 GCH1 HAUS2 SLC39A4 AHCYL1 AC015802.4 NIPAL3 NOL7 HLCS FRAT2 HIVEP2 EHMT1 AFG2A LINC00112 PLS1 DGAT1 SBNO1 PITHD1 ZNF714
AFTPH ALG11 ZNF385A SLC7A7 COX7A2 PIGT CHCHD10 DANCR PPP1R10 PPIL4 SELENOOLP RWDD3 AL033528.2 NR2F1 ERN1 RPL4 LSM11 TRMT13 LOC105372480 SUMO1 UEVLD UBIAD1 PCIF1 ZCCHC7 KIF3B
PSMD11 BCL2L13 ENSG00000263212 TCF12 CAPRIN1 PPP6R3 SMARCC2 ACADM USP31 BIN3 CFAP58 SOCS3-DT EIF2B5 ASB6 CDC25A LRRC37B NAA38 SPTAN1 PRIM2 RPL28 ABCB6 CENPU CELF1 DYNLL1 DPP8
AC069185.1 CNIH4 KANSL1 EPHB6 ZNF66 EMC1-AS1 TPM3 PIGK ENSG00000100101 LONP2 KIFC3 RPIA ASAH2B ELAC1 MARK2 TERT TOMM40L CUL2 RINT1 BCDIN3D PPARA TJP1 FBXO25 VARS1 TGFBR2
NDUFA6-DT AL691432.2 ENSG00000229947 CAMKK2 SUPT7L VRK1 ATOX1 INTS13 TRAP1 NELFCD AL662844.4 CIAO3 MIR6779 CHMP6 CTBP1-DT SNORD59A ENSG00000169084 MPDU1-AS1 RNF6 SIRT5 SMARCD2 ACTR3B ENSG00000280187 HNRNPUL2-BSCL2 TMEM186
RAB11FIP5 SMCHD1 ACTG1 IFT25 ENSG00000251298 DNAJB4 LIMS1 ZFAND2A-DT NAXE NDUFA10 NAGPA-AS1 AGT ULK1 ENSG00000248925 NOL9 STK36 TNNT1 SUV39H2 RSRC1 SEPTIN9 MILIP ENTPD1-AS1 BCAS2 LDHD DORIP1
ZNF341-AS1 C10orf88 RPL17-C18orf32 SNRNP48 FBXO38 ZNF213 PABIR3 CCDC88B SMUG1 ZNF211 GRPEL2 ENSG00000277524 PGAM5 ADPRS IER3IP1 OTUD7B STX16 AC015795.1 ACBD7 ENSG00000255568 TRUB1 GEN1 TMEM248 PPP1R3C ATP13A1
RPL37A STX5-DT TMEM209 PROSER1 CNPY4 SPOP RPL34 ESYT1 MIR7-3HG PLBD2 DHX30 LYRM4 DNAAF19 SDHC RWDD1 BCRP8 RPL23AP82 ZNF345 HAUS8 ENSG00000254929 SEPTIN8 ZBTB5 MTX1 MALAT1 DBF4B
GKAP1 TSC22D2 TCAP INPP4A SNX5 ENSG00000260657 LIN28B-AS1 LINC01285 CDCA5 BEND6 PSMB5 ENSG00000159216 CENPK ERCC5 ENSG00000272277 MAST1 ENSG00000206417 PET117 UBL4A FASN CWF19L2 IFT80 PDCD6 MGAT5B SMURF1
SNHG25 RNF40 XRN1 MIR3153 S100PBP COX19 SNORA78 ZNF593 MAP3K21 HACD2 AC073046.1 ZNF561-AS1 KCTD5 AL109811.4 WDR36 NOC2LP1 AL035427.1 ITGB2 PSME3 ENSG00000187172 TYRO3 ABI1 PRIMPOL ACOT7 POLE4
NEK5 RASGEF1C SEC24B-AS1 LSM2 IFRD2 FASTKD4 FDXR GMEB1 PURA RMND5B NMT2 GABARAPL2 WASHC5 AFMID NRBP2 NDUFS2 AC008115.1 GLYCTK CDC27 F2 LINC01347 RHEBL1 RNASET2 OBI1 ENSG00000260285
ENSG00000259316 RSRP1 MIR4449 AC068580.1 ZNF45 PRXL2C MST1 MAT2B ENSG00000278773 SAMD4B YTHDC1 AC005779.2 MAN1B1-DT WDR75 ERI1 H2AX ENSG00000004866 C8orf82 SQLE-DT GTPBP4 ENSG00000220804 ID2 ERCC8 TMUB2 ZFP90
ANKRD42 HMGN2 NPIPB2 TMED2 AURKA MTHFR EXO5 TOP1 MIPEPP3 CCNG2 KANTR SIRT6 LINC02366 SPECC1L-ADORA2A MESD RING1 SEC23A CDNF TBCCD1 RABL6 ARMC10 CCDC9 SYNGR2 SNORD60 ZNF514
RANBP3-DT WDR11-DT PDIA4 SRSF2 USP22 GNPTG HJURP RAB4A AL132857.1 GOLGA5 MIR5188 PDS5A AC084018.1 PNKD PTTG1 ZNF680 ZMIZ2 EXOSC7 PIK3C3 C11orf71 ZNF850 MRPL53 TUBA1C ZRANB2 GTF2I
RASSF8-AS1 ADPGK EIF2B4 C9orf72 ENSG00000273049 ZNF26 CDKN2AIP HSPD1 SLTM ASB7 EXOSC3 FGD5-AS1 ENSG00000256073 PIK3CA-DT DTNB GNB1-DT SPAG9 CSPG5 VIRMA-DT SRGAP3 ENSG00000276784 EFNA4-EFNA3 MAFB ENDOG SRRM1
AC007834.1 EXD1 NUFIP2 NCK1-DT Z82214.1 G6PC3 ZNF701 GPN3 DBNL ELAVL1 ZNF213-AS1 SPHK2 SFPQ UBE2T OGT CDCA3 LEMD3 FAM241B SEC23IP RNF213 PCMTD2 L3MBTL2 ACSL1 ARL6IP6 KPNA1
LRPPRC LBR THOC2 DCAF1 NUDT16L1 AC123595.2 MDH1 PIGA NR1D2 PBX1 FBXO48 TIMM10B PACRGL AGTRAP SEL1L P2RX6 MTCP1 ANKRD39 DFFA IMMP1L ENSG00000228144 MIR3190 ATL2 EMC6 PMPCA
SUGT1-DT ELP2 MAT2A ANKRD31 VPS37D ASF1B ENSG00000279257 RAD51D MAP2K5-DT AP004609.3 TTC14-DT SLC39A11 TEP1 LCA5L CHEK1 RFWD3 DAPK2 UQCRC2 ABHD14B MLF2 ENSG00000229143 ENKD1 HTRA2 COQ6 R3HCC1
SKP1 ZKSCAN2 ZNF833P POLM HES1 XYLB ZNF23 SERPINH1 PCNP SRD5A3-AS1 EXOSC8 ENSG00000266575 POLA1 ZMAT5 CPTP LOC100507053 ELOVL2 ZBTB26 PLCG1 RPUSD4 TOP2A SAFB AKAP8 WIZ POLK
CFAP299 OXA1L DLC1 COPA PGGT1B HBP1 HAT1 H2BC9 RBM22 TRMU FCHSD2 SLC25A14 PRKAR2A KDM4D LRRFIP2 CNPPD1 FIGNL1 RRP1B ZNF497 SLC25A46 USP21 AL583722.2 RN7SL521P PFKFB3 ZFAND2B
GSK3A LIG3 FMO5 NAA20 LINC01572 GTF2A2 PET100 CRADD DNA2 NBPF25P PDHX C1orf52 ZDHHC4 ORMDL3 MTURN ENSG00000267314 C5orf34 MRRF LNPEP ZMAT2 ATAD3B SLC44A1 SPATA2 STIM2-AS1 ENSG00000272259
POMZP3 DCAF6 ALG5 JSRP1 COQ2 EIF3D ENSG00000268870 SPHK1 TOB2 ZNF682 NDC80 SHC1 FAM162A GLG1 RABL3 MIPEP ZNF300 ENSG00000248993 NUP43 IL17RD NIPBL ALKBH2 LY6S-AS1 GNPTAB BACH2
ZNF767P UHMK1 UBR2 LOC101927572 COA6 RCL1 ENSG00000200084 PMS2CL DCTN2 RPS6KC1 CENPA TMEM135 H2AZ2-DT ERI3 RASIP1 ENSG00000257379 ABCA15P PES1 TMEM203 CCNT2 CENPT C4orf36 ATG4D ENSG00000282836 SYVN1
TUT4 PPAN ENSG00000243479 ZKSCAN3 CWF19L1 XPO6 PDLIM5 EEFSEC METRNL FEN1 ENSG00000230695 PPIL2 POLR2M IFT70B ANO10 MINDY2-DT ZNF17 SUGP2 ENSG00000267395 METTL6 INTS14 RALA CYP11A1 PRSS27 ENSG00000124224
PWWP3A MOB3A LOC124904769 MED15 COPZ1 RNU7-27P NGDN ZBTB11 TMX4 EYA3 AP5B1 TENT5B RAD51C AMN1 TUBB6 AC074044.1 ITGAE ENSG00000273674 TATDN3 CHURC1-FNTB COA6-AS1 ZNF230 RPL32P3 LIN52 ZNF708
DYRK1A ATP2B4 RCE1 HSD17B8 BAMBI N4BP2 STX3 MICA GPAA1 ENSG00000279579 RAB30 FIBP PEPD TAX1BP3 RUNDC1 ALG1 HASPIN UBE3A LARS2 RMI2 CDK5R1 LYRM7 AC100835.1 SMAD5 SLC61A1
TTF2 KSR1 HEXA CLNS1A RXYLT1 MCEE NTMT1 FAM168B ENSG00000282508 ENSG00000263884 ENSG00000271335 CABIN1 GNL2 LOC124907725 COQ7-DT TSR3 SPATA2L ECI1 LIN28B ZCCHC2 ENSG00000234233 LTBP4 DYNLRB1 IPO5 MPV17
TIMM21 ENSG00000254610 CIB2 KMT2E NUP188 ZNF582-DT ACTR2 BICD2 XYLT2 PALS2 ENSG00000228175 TTC31 SAT1 DDX11 MED20 CALM3 POLD1 SYCP2L PDE2A ENSG00000230658 PIP5K1A BECN1 CDH24 MCM8-AS1 ZNFX1
DDOST ITGA9 COMTD1 PRPF18 SVOP ALDOA BABAM1 LENG8 ASB1 ADARB1 ENSG00000279901 EIF2AK2 WDR53 CERS6 MAP3K12 COX10 MORN4 SLC29A1 GATM CLN5 NPAT AC009720.1 ENSG00000261431 DYNLT1 GPR155
ENSG00000256206 ZNF629 TICRR ZBTB38 KAT14 CSRNP1 FADS2 JRK KCTD18 RIMOC1 DDX25 EMC8 RBM4B ANKRD6 STK32B CTNND1 DDX55 E2F3 VPS26B TRIM37 WEE2-AS1 MCCC1 QPCTL FOXQ1 MAGOH
TMEM69 TMEM25 TRAF3IP2-AS1 CASP2 RMDN1 ITGB1-DT HYCC2 IDH1 DPY19L4 PPP1CA ZNF426-DT ZBTB24 AC093904.1 SKIC3 ENSG00000229388 KIF22 MRAP2 DR1 BUB1B WSB2 PPP6C SLC25A5 MIR3928 PLEKHG4 COMMD9
SMG6 TRIM24 ENSG00000283580 KATNBL1 STAM2 MED23 FERRY3 AC018761.2 FAM219B EIF2B1 KLF13 IKBKG TP53INP1 ZRANB2-DT UBC C16orf86 COPS4 TMEM41A GNS SETD1A RAD9B TUBB8 MTOR CEP135 CYRIB
ELOF1 CTNNA1-AS1 POLR1F MPDU1 IFT43 SPC25 FASTK USP15 DNAAF3 DLG5 ARHGEF3 ZNF724 RNF207 ENSG00000259595 SLC35A2 ACTA2 ANGEL1 DRC2 FAM21EP PRMT1 ENSG00000223473 C5orf15 ANKRD49 CHURC1 BRD3
GID8 JAK1 ZNF236-DT NCBP2AS2 ITGA6 KIF17 NEMP1 RPS15A POLR2L AL391069.3 ATXN1L MLX OSGEPL1-AS1 ZHX1 APLF TRIM28 PDCL LENG9 COASY SEC14L5 FASTKD5 ZNF460 YIPF2 RAI1 NUDCD2
ZKSCAN8 STEEP1 PRC1 R3HCC1L NARF ENSG00000273249 CDK19 MPST PPP2R5C WDR74 ZNF609 DMTF1-AS1 EEIG1 BTBD3 ARHGAP1 OSGEPL1 GBA2 CAPN7 MIR191 DNTTIP1 PJVK ZBTB11-AS1 NPRL2 SETD2 DEF8
MTO1 CMC2 ANGPTL6 SZT2 FASTKD2 ENSG00000255517 BMS1 COPS8 NOXO1 ENSG00000260927 MRPL33 MNX1 EFCAB14 KAT6A HECTD3 LSG1 RPS6KB1 ZNF875 PEX16 DPAGT1 EIF2B2 TMEM161B TFPT WDPCP ING2-DT
ATPAF1 RPAIN ATF6 GRSF1 GTSE1-DT PLOD1 SRFBP1 GGA2 PDAP1 ENSG00000228293 ZNF90 HDAC4-AS1 ENSG00000280426 WDR54 TOP3B RBL2 ENSG00000267002 Y_RNA ENSG00000255198 CIRSR AUNIP ATXN1 AC022098.4 MIR4727 KIF13A
CIDECP1 RFNG SOCS2 ENSG00000278952 UBAC2 COPS7B COPS6 LSM7 ADNP PCED1B ATP1A1-AS1 MIX23 C15orf40 TMEM242 SLC25A44 EME1 ABCA11P DIAPH3 ADCK1 AC125494.1 ENSG00000225264 ENSG00000258924 DNAJC11 CENPS-CORT C2orf76
HIPK1 FGF18 DARS2 CDIPT PHLDA1 DHCR7 CNNM3 RAB13 PANK2 ATRN PI4KA PKIB AC006238.1 GRK4 ZBTB44 ZNF791 NDUFB7 MRPL4 SHLD3 FAM117B NME1-NME2 MTG2 TRIM67 RDH14 PIK3CA
KCNJ11 SOCS2-AS1 SNRNP35 PIAS4 RTN4 RNU6-678P NAPG AXDND1 CEP76 ALG10 STAT5B ARL6IP1 SLC66A1 SURF1 RORA-AS1 FLNB DHX8 RFC1 SDHAP1 SELENOP TEN1 BRD2 E2F6 CDK1 TRIM46
SHQ1 NUP155 ENSG00000256594 DIS3L B3GNT4 VPS26A ENSG00000215878 ATF6B ANKRA2 ENSG00000197943 ENSG00000264538 PRDX2 POLDIP2 SMC4 SERP1 CCT5 SUGT1 TMEM167B-DT KDM2A KIF18B PFKFB3-AS1 ZMYM3 DMAC2 PAXIP1 TADA2B
ARHGAP40 ZNF142 UFC1 POLR1A SCGN ENSG00000283549 ZNF843 TMEM87A KAT2A GCA RDH10 PIAS1 MRPS17 CSTF3-DT MYO19 CHML OPA1 SP5 CCDC157 GLTC1 NCAPH2 TBPL1 EIF4ENIF1 IST1 EME2
H2AZ1 MSANTD2-AS1 RBM15B PSMB4 FBXW9 KCNAB2 IKBIP CIRBP CHKB EXOC2 TSG101 EIF3B UGGT1 MIMS2 LDHA MZT2B CAAP1 KIF15 ZNF852 PHF7 LINC00863 GANAB ENSG00000261130 NOPCHAP1 DLG2
SNORD12C SEC14L1 ENSG00000237004 GABPB1 HTD2 CORO6 ZDHHC1 IPO9 THAP9-AS1 ENSG00000246250 SMARCA4 NUP88 SLBP PARP1 RPL22 TRIAP1 PRDX1 DLST RABGAP1 AP4M1 CLTB AC009133.2 STIM2 EAPP AC078929.1
APTX CREBZF ZNF202 NDUFA2 POMGNT2 SMYD5 RACK1 MAP2K5 METTL18 MKRN2 LGALS3 USP34 NIPSNAP2 ZNRF2 LSM8 NRAS SLC4A2 MRPS35 PTOV1-AS1 CBLL1-AS1 ZFYVE21 HMGXB3 YBX1 MLST8 KRT10
PRRC1 DDRGK1 AL513211.1 GSTK1 TSLIG2 LZTS3 CHLSN ENSG00000273345 ENSG00000274259 GLMP NPLOC4 RNA5SP201 SLX4 AKAP17A GUCD1 DBNDD1 MEIOB UBE2Z MIR762HG TTC1 ABCB7 GYS1 ARHGEF10 CAMTA2 EPB41L4B
CLP1 TEX14 SPATA33 UTP4 ENSG00000280331 YIPF6 BRPF3 TMEM250 AC080013.5 TAF13 PPARD TMEM70 FAM47E HCG27 NUP107 RAB12 DDX52 AL358790.1 PBRM1 PANK4 TFAP4 C5orf22 NOL6 CDK12 SYNJ2BP
SLC35H1 PPP1R37 STAT1 FUNDC2 ENSG00000254860 SIL1 AC104564.4 XRCC4 DPM3 SREK1IP1 SNAPC4 ZBTB7A GRB2 ZSCAN30 ARPC1A NDUFS3 RETREG3 FARS2 XPNPEP1 SUPV3L1 TUT7 FLYWCH1 PHF20L1 MRPL52 MRPL58
RALGAPA1 SMC6 IFI6 ENSG00000145979 IRF3 GUSB SNX9 ZNF570 TREX1 UBR7 ZNF540 RPA1 SRP14-DT STRN4 LHPP ENSG00000141858 AIFM1 SRA1 ACO2 SLC19A1 GOSR1 LRFN4 FAM53A SNRNP70 LOC124904695
ENSG00000269921 ZNF692 PDSS1 UBE3D ZNF451 ENSG00000250299 XRCC2 CCPG1 NSUN4 CRAMP1 PI4K2B SDF2 CKS2 RNF103 AC243585.2 KIAA0232 ENSG00000176933 RAB2B ARL1 AC012615.1 ZNF304 ELOA AC116036.2 ENSG00000263020 ORC3
TRAPPC8 ARHGAP29-AS1 TMEM128 SLC39A7 DEPDC4 NIF3L1 ERAL1 DDX56 HOXA6 MRPL36 AMIGO1 BRI3BP LRRC40 FBXL20 ZWILCH NEK2-DT PIGU MYO5B APOL2 AP001107.3 PAK4 FOXJ2 FSTL3 RPH3AL BCL2L11
ARRDC3 CDC123 ABHD14A ZC3H13 NSFL1C BAIAP2 SPTLC1 VPS41 FOXJ3 GPAM MYDGF FAM228B TMCO1 FKBP1A ACTR8 CASC3 ERV3-1 LRRC37A3 AC078883.2 USP54 SEC31A SMIM5 CCDC88C RPS6KA1 CRNKL1
MRPS31 FRS2 NOLC1 ATP6AP2 ZEB1 METTL14-DT POLD3 TUBGCP3 HSP90AA1 NFKBID FBXO22 NUP160 SNHG31 ATP5MC2 ELP4 TMPO-AS1 IFT54 NUP133 GFER KIF20B KICS2 RANGAP1 ATOH8 C8orf33 ITPRIPL2
ORC2 STK3 CDKAL1 DONSON GALK2 POU2F1 ENSG00000256377 ENSG00000279259 RAB3GAP1 AKIRIN1 POM121 AGBL5 FAM120AOS HIVEP3 CYB5R5 CDKN2C BPTF KRABD5 NFE2L2 INIP FGFR4 EP400P1 RPA3 EXOSC9 FLJ33534
SELENOS MTERF3 FUBP3 GABPA MRPL9 NHLRC3 CENPS LMBR1 ENSG00000267385 AREL1 AP001160.3 RPLP2 RNASEH2B SERINC5 PXMP2 DGKZ NCAPD3 SRF STXBP5 UBA6-DT SAT1-DT CIAPIN1 ATP5ME SAMTOR SLC25A42
AC025262.1 ALDH2 ZNF419 RN7SL832P AC004156.1 SRP19 MED26 ENSG00000215464 IFTAP RAD9A FAM110A GCLC AC092171.4 SPATS2 SRSF9 AC012676.3 NDUFAF8 MTCL1 TIMM23 SVIL-AS1 RPL23 ENSG00000233871 RMI1 XPO7 SLC35E1
KCNB1 ASXL1 ENSG00000186301 SERINC4 MED18 PDCD5 TM6SF1 MYO15B VMA12 INTS6 FBXL6 CALCOCO2 COPS8-DT FASTKD3 CHMP4B BAIAP2-DT THG1L TMEM115 SPCS1 KLF3 PSMD3 TTF1 DYRK2 ENSG00000250264 LINC01547
FBXL5 AFG2B ENSG00000279809 CFAP184 TM2D3 THEM4 ENSG00000276019 MIR4479 SHCBP1 PLAGL2 PIP4P1 MRPL44 TMEM237 TNRC6A NSMCE2 RB1CC1 SNORA57 MPG ERG28 CHMP7 MBOAT7 AC048341.2 PCID2 DRG2 ENSG00000245059
ZGPAT PLEKHG5 HNRNPK ZNF443 VPS13D NEAT1 MIER3 ENSG00000228201 ENSG00000237879 ZNF205 FSAF1 ZNF346 MCMBP TSR1 TYK2 SSR3 ADAM15 GATD1 ZNF778-DT ORC6 RPP38 WBP2 LY6G5C ZNF267 AL135905.1
MIR153-1 ENSG00000271040 TTC9C FANK1 MRPL10 MIR1302-3 CLOCK PRDM4 AKAP1-DT ENSG00000248161 SLIRP ENSG00000276089 BORA PTP4A1 PSMD10 RN7SKP175 ENSG00000277830 C2CD2L ISL2 SLC38A7 ZNF335 CCNL1 DCLRE1B CCDC88C-DT AC008572.1
PPM1F CERT1 BDP1 SETD9 SIRAL2 SCAMP1-AS1 PCSK7 SLC30A5 RAB11B-AS1 CYCS FBXW7 MORN2 BLOC1S6 GPALPP1 MAP1S OVCA2 ATP11B CWC25 AC120024.1 RRM2 EFCAB7 DNAJA3 TMEM101 PI4KB ALG3
ZNF649 GLUD1P2 DBT CARD19 ENSG00000239985 PPP1R13L NAA10 TBC1D14 AC120498.9 PAAF1 DRC9 INTS12 PTK2 RPRD1B TMEM14C CDKN3 ZNF697 CERS5 LOC124903629 OGFOD2 ZNF326 AC092944.1 LOC107985532 DIP2A PAQR4
ZNF787 AC133552.5 GOLT1A GIGYF2 SLC39A9 NBR2 ENSG00000260729 TMEM222 TRIR AL162171.1 UTP14A ENSG00000260806 SHARPIN PPAN-P2RY11 NOTUM ENSG00000265342 AANAT AOC2 ITGB1 HK2 WDR83 ELF1 PRH1-PRR4 GTF2H4 DDX11-AS1
WEE1 ALYREF ATP5MF-PTCD1 CTNNB1 FXN SDAD1P1 RPL23AP7 RPS15 ENSG00000261427 STX18 SRD5A1 RPS25 LOC105370103 ENSG00000227036 ZNF273 CEP55 HDAC4 SEPTIN7P2 LINC02018 KLC4 RPL11 ATP6V0A2 IGFBP4 OGFOD3 ENSG00000254973
HHEX RARA VCF2 EMC7 RPL12 HEYL ENSG00000249141 SMG7 PAK1IP1 RAB6A ZBED1 HSDL1 BNIP1 GATAD2A PCYOX1 ENSG00000253603 ENSG00000224358 PEX11B TIMM8B TMC7 GNRHR2 ATG9A PHAX PEF1 TRMT6
TTC41P FRG1CP QRSL1 FBXO43 POMT1 ENSG00000257808 SUPT6H TUSC2 ATP5F1A ENSG00000278922 RNU7-1 CENPO ENSG00000260537 SERPINF1 ANKRD40 NDUFS8 SDC1 SLC1A5 BOP1 SNAP23 TRMT61A MRPL49 MRPS31P5 SNX29 ZZEF1
ENSG00000279879 CFAP298-TCP10L ARL13B IER2 WDR82 NSMCE4A ENSG00000267140 TNRC6C-AS1 DDX19A-DT DNMT3A CALM2 ATAD2B PIGX UQCC1 PLK4 MEIS1 ENSG00000272677 SDAD1 TTC4 ZHX1-C8orf76 SCO1 CDK6 EOLA1 LIAS PSMD12
HMGCS1 NAPB DST ARHGAP11B-DT RPP38-DT SLC1A4 PPP1R7 MKI67 TMEM170A VPS72 SLC35B1 ETF1 ZKSCAN1 MLXIP RAB11FIP2 UQCC6 ABCF2 PPP1R8 VPS53 ENSG00000256632 TTLL12 SSBP1 ZNF668 ENSG00000226864 AOPEP
TMEM131 PSMD2 NAA60 SYNM MBIP IREB2 ZNF563 BANF1 UBE3B SOCS4 MFF-DT LIN54 MAIP1 ENSG00000258465 PPIF UBE2N ATP5IF1 ZNF738 ATAD2 ASPH PAFAH1B1 NDUFV3 ERRFI1 DEPDC1 DNAJB11
DHPS UIMC1 AL358933.1 TMEM82 HIF1AN NEIL3 BACC1 AC068987.2 KGD4 PFN4 SFXN5 PSMG2 AC013394.1 ROCK2 SNORA21 DENND4B DNAJC25 ZNF391 OTUD3 C21orf58 ENSG00000245904 PARG CDIN1 PDK1 TBL3
DVL1 PKP3 PRMT7 RAB5C RNF166 PTRHD1 HSPE1 WASHC2A UBE2V1 TIMM13 ENSG00000283143 SCYL1 POLR2C AC099811.5 METTL26 COX7A2L RNU4ATAC HPCAL1 ACVR2A TSC2 TXN2 MED1 KRT10-AS1 MAD1L1 BTD
CSNK1G2 DOT1L SH2D6 STAU2 ENSG00000250644 LLPH NPC1 MMP11 DPY30 COA3 SMYD2 UBE2I MAP4K2 STAG3L4 RBKS GLIPR2 SYAP1 ZNF276 RABEP2 AL353708.3 HAAO AC023509.3 REV3L INTS6L-AS1 NAGA
GLRX3 OXNAD1 CFAP58-DT SQSTM1 MUL1 AC024575.1 LMO2 CALM1 MOGS GTF2E1 KANSL3 ZNF41 NUP35 ENSG00000233098 RASSF8 ENSG00000176700 KNTC1 KIAA1191 LRIG3 SNORD84 TOMM6 CEP78 GTF3C3 MXD1 IQCH
CSE1L-DT LINC01089 NIFK DDX19B EPPK1 FDX2 ZZZ3 VDAC3 MALSU1 TXNRD1 SMU1 AMFR LINS1 MIR924HG ENSG00000268400 CTDNEP1 FIS1 PIPOX PRRT3-AS1 HK2-DT RFX1 CAMTA1 CAMK2G ENSG00000245958 UTP25
AGFG1 HSPA1L COPZ2 UBAC1 NFS1 BCL2L1 NUP85 PDPR2P GSTCD PSMG3 PPIB CAPN1 INTU TRIM35 FAM76B ZNF85 MRPL57 PMAIP1 GPR108 FBLN1 HCCS-DT PCBP1-AS1 UBP1 CES5A RAB11B
RRN3 AL731577.2 ILF3-DT CBLN3 HSPB6 ENSG00000229291 ENPP3 CHERP CEBPA-DT HIRIP3 SPRY2 MIR4522 PXN ABCF3 DPH7 NDUFAF3 SLC39A1 USP38 AF129075.2 TRIM16 GPR137C ISLR2 MCM4 DXO CHPT1
TNRC6C GATB CDAN1 ADISSP SLC39A8 MIR5708 C2orf69 AP4S1 SEPTIN2 STARD6 ENSG00000232104 ILK XRRA1 AL354892.1 ENSG00000280161 GALM SMIM12 AC011445.2 FOXO3 MED25 AC005342.1 ELMO2 GGNBP2 CEP43 DYNLT2
RPL13P5 TASOR2 CDC45 AGAP2-AS1 SGO2 WASHC2FP ZBTB17 MEGF8 CEP350 WDR46 MIDN ARGLU1 RHOBTB1 PRMT5 ZNF333 CRYZ CTNS B3GALT6 ENSG00000255254 ALKBH1 RRBP1 KDSR SRSF4 UBE2V1P4 ZNF253
DUS2 RCHY1 PSMC1 ATG7 SURF2 URB1 ARFRP1 EXOC4 AC134349.1 BORCS5 UBE2D4 ACACB ENSG00000249673 GPKOW DHX29 TNFRSF10D AAR2 TOPORS USP14 GPRASP3 BUB1 SUMO3 ZNF638 FOXK2 KIAA0319L
MIA3 RAD51 ZNF653 ATP6V1D CASTOR3P MRPL46 MORN1 WDR24 TJP3 SNRNP27 SRD5A3 RPRD2 FBRS MAPK1 TRAPPC12 AEN ITFG1 H2AC15 ACSL6 RABGEF1 NEURL2 MIR3199-2 IBA57 ENSG00000257489 QSER1
FAM86C1P TBC1D9B ARL15 TARBP2 SEC31B SSU72-AS1 MIR4638 ENTPD5 ENSG00000273654 GEMIN8 UTP3 GFM1 CSGALNACT2-DT MRPS24 ACBD3 ARHGAP44 GEMIN2 PPP1R3F EEF1A1P23 SRP14 PBK ENSG00000228043 RPL26 ENSG00000267477 TTI2
PTDSS1 MED19 ENSG00000264668 AP4E1 ENSG00000267001 ENSG00000259522 SPOPL C12orf57 EHBP1L1 CDC26 AC005332.4 HIPK2 GATC TNFRSF1B PDIA6 Z82244.2 CPAP ERLIN2 FAM161A PCNT ZNF7 EI24 PCK2 HELLS POLR1H
GBA1 TRAIP ENSG00000255992 RPL41 PIKFYVE GNL1 LINC03011 RAD23A PEX10 CKAP2 CDC14A ANKRD52 TMEM147 NOSIP FANCD2 PSME4 HNRNPH3 SCFD1 AC073389.1 LRRC14 DISP3 ACTB GDF6 ERI2 UBE3C
CENPM ERMARD TK1 KMT2B ENSG00000225880 CEP162 ENSG00000260735 GMPPB SF3A3 CNOT11 MBLAC1 ENSG00000261886 AC114956.1 HAGH INPP5A VSIG10L AC092720.1 PTK2B PTGES3L-AARSD1 TROAP RRP8 PALB2 SORL1 PSMA6 H4C8
CRBN SPOUT1 DAB1 RWDD3-DT MFF CENPE DPM1 SENP1 ABCE1 ENTPD4 ENSG00000279605 SLC38A1 SLC35E3 VMA21 SIRT1 TOPBP1 ATP5MF PDCD6IP TBCK MIR5588 SNORD45C PRRG2 NET1 SNHG20 KBTBD6-DT
